Disease: uveal melanoma
Species: Danio rerio
Database: Alliance of Genome Resources disease annotations
Description: A uveal cancer that has material basis in uvea pigment cells.
Identifier: DOID:6039
Synonyms: melanoma of uvea
Parent terms: is a melanoma; is a uveal cancer
Evidence codes: IC inferred by curator; IEA electronic annotation; TAS traceable author statement

Associated genes (32):
- apcs (amyloid P component, serum): marker via orthology, IEA based on CRP (Hsa)
- bap1 (BRCA1 associated deubiquitinase 1): implicated via orthology, IEA based on BAP1 (Hsa) | marker via orthology, IEA based on BAP1 (Hsa)
- brca2 (BRCA2 DNA repair associated): implicated via orthology, IEA based on BRCA2 (Hsa)
- crp3 (C-reactive protein 3): marker via orthology, IEA based on CRP (Hsa)
- crp4 (C-reactive protein 4): marker via orthology, IEA based on CRP (Hsa)
- crp5 (c-reactive protein, pentraxin-related 5): marker via orthology, IEA based on CRP (Hsa)
- crp6 (C-reactive protein 6): marker via orthology, IEA based on CRP (Hsa)
- crp7 (C-reactive protein 7): marker via orthology, IEA based on CRP (Hsa)
- eif1axa (eukaryotic translation initiation factor 1A X-linked a): implicated via orthology, IEA based on TIF11 (Sce)
- eif1axb (eukaryotic translation initiation factor 1A X-linked b): implicated via orthology, IEA based on TIF11 (Sce)
- gnaq (G protein subunit alpha q): implicated via orthology, IEA based on GNAQ (Hsa)
- grm1a (glutamate metabotropic receptor 1a): implicated via orthology, IEA based on Grm1 (Mmu)
- grm1b (glutamate metabotropic receptor 1b): implicated via orthology, IEA based on Grm1 (Mmu)
- igf1 (insulin like growth factor 1): marker via orthology, IEA based on IGF1 (Hsa)
- kdm5ba (lysine demethylase 5Ba): marker via orthology, IEA based on KDM5B (Hsa)
- kdm5bb (lysine demethylase 5Bb): marker via orthology, IEA based on KDM5B (Hsa)
- kdr (kinase insert domain receptor (a type III receptor tyrosine kinase)): marker via orthology, IEA based on KDR (Hsa)
- mbd4 (methyl-CpG binding domain protein 4): implicated via orthology, IEA based on MBD4 (Hsa)
- mcama (melanoma cell adhesion molecule a): marker via orthology, IEA based on MCAM (Hsa)
- mcamb (melanoma cell adhesion molecule b): marker via orthology, IEA based on MCAM (Hsa)
- mhc1uba (major histocompatibility complex class I UBA): marker via orthology, IEA based on HLA-B (Hsa)
- mhc1uma (major histocompatibility complex class I UMA): marker via orthology, IEA based on HLA-B (Hsa)
- mhc1zba (major histocompatibility complex class I ZBA): marker via orthology, IEA based on HLA-B (Hsa)
- mhc1zca (major histocompatibility complex class I ZCA): marker via orthology, IEA based on HLA-B (Hsa)
- mhc1zda (major histocompatibility complex class I ZDA): marker via orthology, IEA based on HLA-B (Hsa)
- mhc1zea (major histocompatibility complex class I ZEA): marker via orthology, IEA based on HLA-B (Hsa)
- mhc1zfa (major histocompatibility complex class I ZFA): marker via orthology, IEA based on HLA-B (Hsa)
- mhc1zja (major histocompatibility complex class I ZJA): marker via orthology, IEA based on HLA-B (Hsa)
- serpine1 (serpin peptidase inhibitor, clade E (nexin, plasminogen activator inhibitor type 1), member 1): implicated via orthology, IEA based on SERPINE1 (Hsa)
- tp53 (tumor protein p53): implicated, TAS (zdf1) PMID:29570931; IC (zdf1) PMID:27166257
- vegfaa (vascular endothelial growth factor Aa): marker via orthology, IEA based on VEGFA (Hsa)
- vegfab (vascular endothelial growth factor Ab): marker via orthology, IEA based on VEGFA (Hsa)
